adult fruitless vPR7 neuron
Drosophila melanogaster, Alliance of Genome Resources curated wild-type expression

Adult fruitless neuron with its cell body in the ventroposterior prothoracic neuromere, close to the midline (Yu et al, 2010). It projects dorsomedially towards the midline and forms arborizations in the medial prothoracic neuromere (Yu et al., 2010). There are approximately 10 of these cells per hemisphere (Lillvis et al., 2024).

Identifier: FBbt:00111141
Synonyms: fru-vPR7
Parent terms: is a prothoracic neuron; is a fruitless expressing neuron; is a adult VNC neuron

Genes expressed here (1):
- fru (fruitless): (adult stage, in situ reporter) PMID:38295797
